Organism: Mus musculus (genes given as human orthologs)
Source: Harmonizome dataset MPO Gene-Phenotype Associations
Set type: phenotype
Association: gene-phenotype associations from phenotyping studies of knockout mice
Measurement: association by various assays depending on phenotype

Genes (12):
CRYBA1 CRYBA2 LIM2 COL4A1 CRYGD MIP GJA8 CRYBB2 NHS CRYGA COL4A2 CRYGS

Gene set: total cataracts
a lens opacity which involves both nuclear and cortical regions, including all fibers of a lens; usually congenital (Mammalian Phenotype Ontology, MP_0010263)
Link: http://www.informatics.jax.org/searches/Phat.cgi?id=MP:0010263
